Organism: Mus musculus (genes given as human orthologs)
Source: Harmonizome dataset MPO Gene-Phenotype Associations
Set type: phenotype
Association: gene-phenotype associations from phenotyping studies of knockout mice
Measurement: association by various assays depending on phenotype

Genes (23):
CACNA2D2, CHN1, EPHA4, DCC, UCHL1, KCNJ10, ATRN, KLC1, NRP2, NTN1, UNC5C, NPR2, ROBO2, ROBO1, ZNF24, USP14, PITPNA, TENM4, CRPPA, GALC, RUNX3, KCNN2, AFG3L2

Set: abnormal spinal cord white matter morphology
any structural anomaly of the regions of the spinal cord that are largely or entirely composed of myelinated nerve cell axons and contain few or no neural cell bodies or dendrites (Mammalian Phenotype Ontology, MP_0008027)
Link: http://www.informatics.jax.org/searches/Phat.cgi?id=MP:0008027
